Set: PMC4860404-Table1.XLSX-MR unique-Table S1-7 DEG Unique In Mouse And Rat SCI At 1 Dpi NR3C2
Species: Homo sapiens
Database: Enrichr library Rummagene transcription factors
Study: PMC4860404
Set type: gene sets mined from supplementary tables of open-access papers
Resource: https://rummagene.com/

Genes (588):
C1QA, SYNPR, GPRC5B, RHPN2P1, NIPA2, UAP1L1, TSPO, CCNG1, NLN, SLITRK1, HYCC2, OSTC, PANK1, NCKAP1L, TSPAN7, DDIT4, GADD45A, TSPYL6, TAGLN3, ZCCHC18, THBS2, SLC6A15, NAP1L5, DCN, IL17RA,
TCEAL1, ERP44, SEMA5A, TTLL7, LRRC59, RLBP1, CHSY1, AKR1B1, PPFIBP1, SLC12A5, SHISA5, LY86, VAMP8, GOT1, THBD, FBN1, SSR4, DUSP6, VCAM1, OPALIN, NLGN1, RBM3, CARD19, SLC17A6, RPSA,
SURF4, PLCB1, UGT8, PTPN12, SHROOM2, CIT, LYN, FNDC3B, PDIA6, CAV1, RDH10, PDE3B, CTSB, FAM131B, GABRG1, LIMA1, JPT1, NDN, SERPINI1, EDEM1, MYO9B, LSAMP, ARF6, ABCC4, NT5E,
SGPL1, CHGB, RFX4, SLC10A3, LPAR6, TMOD3, ZCCHC12, MMD2, COL4A1, FOS, RAI14, RPL18, VGF, SKAP2, LMNB1, ARPC2, PTTG1IP, SPOCK3, CRTAP, SAR1A, PLK4, DYNLRB2, AGFG1, EGR1, PLCB4,
GMPS, NRCAM, PEX5L, NNAT, NINJ1, LDHA, GPR85, ANXA7, MGP, SF3B3, DACT3, LAMC1, PABPC4, MYRIP, IFI35, OMG, TTYH1, RAP1B, CCK, PTGFRN, FRMD5, MCL1, IL10RB, SLC24A3, MDFIC,
RAC2, TMEM47, CHD6, SORT1, TMEM179B, RACK1, CAMTA1, TMOD2, CX3CL1, TMEM229A, PXN, GASK1B, STAU2, FKBP5, SLC25A24, MBD2, AKAP13, HSPA1A, EIF3C, CD86, PNO1, FCER1G, DBP, S100A10, DLGAP1,
ARMH4, SEC13, PNMA8B, FA2H, HERC3, NFKBIE, RAN, SMARCA2, CAMK2N1, BTBD3, SLC39A8, THRSP, PPP2R2B, HSPB1, SEC61B, BNIP2, SNRPB, CPOX, PPP1R14B, SALL2, SNRPGP15, CNOT6L, SLC6A9, LIG1, IFITM2,
IQGAP1, PRKCE, NIP7, MAPRE1, PLEKHO1, CLASP2, METRNL, EIF1AY, TRIM16L, PTPRC, TRIM16, HDLBP, RAB9B, PLEKHH1, NUP205, CYP1B1, C3AR1, CTTNBP2NL, ATL1, FAIM2, VIM, TIMP2, ERAP1, ELOA, MEMO1,
PA2G4, SEC24D, HEY2, AHI1, SLC39A1, PCLAF, MAPKAPK2, CDKN2C, SPARCL1, ARPC1B, ITGB1, C1QB, BAX, GPX1, SNX7, KCND2, FN1, ARHGDIA, SH3BGRL3, SEC61A1, PPP4R2, NTRK2, PHGDH, CCN2, NAP1L3,
PGM2L1, GUCY1B1, NALCN, PTPN2, SYNCRIP, CALB1, TP53BP2, DAP, GDA, PDPN, TMEM150C, USP33, FGF12, IER3, CDH10, EZH2, HOXB6, OSTF1, PTBP1, CTSD, GNAI1, SERP1, USP24, NIPSNAP3B, ARHGAP5,
DTYMK, RPL10A, HDAC1, RHPN2, CD53, SPTLC2, STT3B, HTR2C, MGAT2, NR3C2, ELAVL2, TMEM176A, IPO5, MYT1L, MAGI2, SLC6A6, DGKB, CTSL, KLHL4, PTGR1, RAPGEF5, ZWILCH, EBF3, NOP58, PRSS23,
GPD1, MRC1, SLC2A13, DIPK1B, PEG3, DDX21, CTU2, CLDN10, TMEM130, CNIH4, DAB2, TLN1, AXL, MAGEE1, CIAO2A, APAF1, PCDH9, PPP1R15A, SLC38A1, PHLPP1, TSPYL1, CLEC7A, PF4V1, TRAM1, SYT1,
LMNA, NUDT10, F13A1, HNRNPF, CNTN1, HAP1, CARHSP1, IER5L, P4HB, TXN, SLC30A7, PRKACB, MT2A, SLC4A4, AIF1, LCP1, ELAVL1, PJA2, FGF9, RPL22, DDOST, ASTN1, LRRC4C, ST8SIA3, NIPSNAP3A,
LDB2, LGALS1, EHD4, DNAJC3, PSIP1, ELOVL2, RPLP0, ETS1, PSME2, BHLHE40, CHODL, PCDH8, NEK6, NES, CEND1, SRM, PCDH7, RET, LGALS3, GPRASP1, PAMR1, HK2, OLFML1, ACSL5, HSPA4L,
SNAP23, TMEM35A, RAB3A, GUSB, TM7SF2, GCH1, NUDT11, MLEC, ACTN1, YBX1, MFSD1, COL1A1, RUNDC3B, HHATL, TGM2, VAT1, TUBB, PPM1K, COL12A1, RUNX1T1, EMP1, CAPG, IL13RA1, AHCY, PFN1,
PYCARD, NME1-NME2, SEC11A, NFKBIA, RIT2, WDR1, RAP1BL, GCNT2, PF4, STEAP2, DNM1, EEF1D, TMEM176B, TM4SF1, HOXB5, PPP1R3C, NUS1, GCA, SLC22A17, NXPH1, GMFG, MSANTD3-TMEFF1, MAGI1, DIXDC1, SLC31A1,
HAPLN2, ATIC, PADI2, MT3, COTL1, GPR37, ATAD2, ZFTRAF1, ZC3H6, CALU, INA, RPSA2, SLC6A1, AK2, GAD1, OGN, CRYZL1, ELMOD1, VSNL1, LTBP1, GNB1, EIF2S1, S100A4, HEY1, PSME1,
PCP4, COL3A1, SNCA, MSN, TMEM123, AHCYL1, ZYX, VCAN, TSPYL4, THSD7A, TMED9, CAD, TTC3, FBL, PLPP5, BLNK, EIF4A1, CORO1C, TST, GABRA2, ARAF, PREPL, FGF13, PCDH20, HMGB2,
GLIPR1, ABCA1, FGL2, CD44, PDRG1, KIF3A, ADAP2, MYH9, LITAF, SSR1, CA14, TMEFF1, SOAT1, TNFRSF1A, LGALS3BP, TMEM59L, LPXN, MAPT, NPTX1, ACSS2, ID4, IFI30, EIF3CL, RALB, BCAN,
PDS5B, RAP2B, GRM3, PPP2R1B, GRIA3, EEIG2, HAPLN4, S100A6, NME2P1, CMTM3, KLHL6, SATB1, CAVIN3, CFH, S100A11, RBBP8, LAPTM5, ANO6, NRIP3, SLCO1C1, IL33, ITGB2, OGFRL1, RARS1, SPOCK2,
SDF2L1, SRXN1, C1QC, TNFAIP8, TLCD1, EXOSC8, TECR, CLSTN2, CHPT1, POR, MAP2K3, FADS1, REXO2, LDHB, TWF1, IER5, PBX3, TAF10, FAM120B, TYROBP, PCNA, CLN5, SST, TMEM43, NME2,
SNRPG, RPLP0P6, PLXNB2, PCSK1N, NFASC, CTNNAL1, OPCML, EZR, HNRNPAB, ANKRD49, RND2, DNAJC6, IMPDH2, SGK1, ATP6V0E1, TGFBI, ABHD3, ATP2B2, DGKG, CNDP2, DCUN1D4, FXYD5, PLS1, FNBP1, ANXA4,
FYRD1, KLF6, SRA1, KHDRBS3, FRY, KIFC2, CTSV, EIF1AX, SAT1, SASH3, PROM1, TRIM25, NIBAN2, CDC42SE1, RBMS1, GJA1, LRRFIP1, PROS1, NHP2, NSF, RRAS2, VASP, CIB2, COL5A2, PSMB10,
RPL15, MT1X, ENPP2, IFITM3, TNFRSF12A, RESP18, RHOC, ELK3, UGDH, NTM, USP29, ADAMTS1, IWS1
